# CTNNA1

Organism: Homo sapiens
Source: miEAA, NPInter precursor

microRNAs (3):
hsa-mir-137, hsa-mir-148b, hsa-mir-32
